response to mitotic DNA integrity checkpoint signaling
Nakaseomyces glabratus CBS 138, Gene Ontology annotations

A process that occurs in response to signals generated as a result of mitotic DNA integrity checkpoint signaling.

Identifier: GO:1990820
Synonyms: response to signal involved in mitotic DNA integrity checkpoint
Parent terms: is a response to DNA integrity checkpoint signaling; is a response to mitotic cell cycle checkpoint signaling
Aspect: biological process
Evidence codes: IEA electronic annotation

Genes annotated directly (1):
- CAGL0H07535g: acts upstream of or within, IEA
